Heterotaxy Syndrome
Homo sapiens, Comparative Toxicogenomics Database

Identifier: MESH:D059446

Marker or mechanism genes (5):
- GDF1 (growth differentiation factor 1): OMIM 208530
- ACVR2B (activin A receptor type 2B): PMID 9916847
- LEFTY2 (left-right determination factor 2): PMID 10053005
- MMP21 (matrix metallopeptidase 21): PMID 26437028
- CRIPTO (cripto, EGF-CFC family member): PMID 11062482
